DG(16:0/0:0/18:1n9)
Homo sapiens, Harmonizome dataset HMDB Metabolites of Enzymes

Link: http://www.hmdb.ca/metabolites/HMDB56017
Set type: metabolite
Association: protein-metabolite associations by manual literature curation
Measurement: association by literature curation

Genes (108):
- AGK (acylglycerol kinase)
- AKAP13 (A-kinase anchoring protein 13)
- ARAF (A-Raf proto-oncogene, serine/threonine kinase)
- ARHGAP29 (Rho GTPase activating protein 29)
- ARHGAP45 (Rho GTPase activating protein 45)
- ARHGEF2 (Rho/Rac guanine nucleotide exchange factor 2)
- ARHGEF28 (Rho guanine nucleotide exchange factor 28)
- AWAT1 (acyl-CoA wax alcohol acyltransferase 1)
- AWAT2 (acyl-CoA wax alcohol acyltransferase 2)
- BRAF (B-Raf proto-oncogene, serine/threonine kinase)
- CDC42BPA (CDC42 binding protein kinase alpha)
- CDC42BPB (CDC42 binding protein kinase beta)
- CDC42BPG (CDC42 binding protein kinase gamma)
- CDIPT (CDP-diacylglycerol--inositol 3-phosphatidyltransferase)
- CDS1 (CDP-diacylglycerol synthase 1)
- CDS2 (CDP-diacylglycerol synthase 2)
- CEL (carboxyl ester lipase)
- CHPT1 (choline phosphotransferase 1)
- CIT (citron rho-interacting serine/threonine kinase)
- DAGLA (diacylglycerol lipase alpha)
- DAGLB (diacylglycerol lipase beta)
- DEF8 (differentially expressed in FDCP 8 homolog)
- DGAT1 (diacylglycerol O-acyltransferase 1)
- DGAT2 (diacylglycerol O-acyltransferase 2)
- DGAT2L6 (diacylglycerol O-acyltransferase 2 like 6)
- DGKA (diacylglycerol kinase alpha)
- DGKB (diacylglycerol kinase beta)
- DGKD (diacylglycerol kinase delta)
- DGKE (diacylglycerol kinase epsilon)
- DGKG (diacylglycerol kinase gamma)
- DGKH (diacylglycerol kinase eta)
- DGKI (diacylglycerol kinase iota)
- DGKK (diacylglycerol kinase kappa)
- DGKQ (diacylglycerol kinase theta)
- GAL3ST1 (galactose-3-O-sulfotransferase 1)
- GMIP (GEM interacting protein)
- KSR1 (kinase suppressor of ras 1)
- KSR2 (kinase suppressor of ras 2)
- LIPC (lipase C, hepatic type)
- LIPE (lipase E, hormone sensitive type)
- LIPF (lipase F, gastric type)
- LIPG (lipase G, endothelial type)
- LPL (lipoprotein lipase)
- MOGAT1 (monoacylglycerol O-acyltransferase 1)
- MOGAT2 (monoacylglycerol O-acyltransferase 2)
- MOGAT3 (monoacylglycerol O-acyltransferase 3)
- MYO9B (myosin IXB)
- PCYT1A (phosphate cytidylyltransferase 1A, choline)
- PGS1 (phosphatidylglycerophosphate synthase 1)
- PITPNM1 (phosphatidylinositol transfer protein membrane associated 1)
- PLCB1 (phospholipase C beta 1)
- PLCB2 (phospholipase C beta 2)
- PLCB3 (phospholipase C beta 3)
- PLCB4 (phospholipase C beta 4)
- PLCD1 (phospholipase C delta 1)
- PLCD3 (phospholipase C delta 3)
- PLCD4 (phospholipase C delta 4)
- PLCE1 (phospholipase C epsilon 1)
- PLCG1 (phospholipase C gamma 1)
- PLCG2 (phospholipase C gamma 2)
- PLCH1 (phospholipase C eta 1)
- PLCH2 (phospholipase C eta 2)
- PLCZ1 (phospholipase C zeta 1)
- PLEKHM1 (pleckstrin homology and RUN domain containing M1)
- PLEKHM3 (pleckstrin homology domain containing M3)
- PLPP1 (phospholipid phosphatase 1)
- PLPP2 (phospholipid phosphatase 2)
- PLPP3 (phospholipid phosphatase 3)
- PNLIP (pancreatic lipase)
- PNLIPRP1 (pancreatic lipase related protein 1)
- PNLIPRP2 (pancreatic lipase related protein 2 (gene/pseudogene))
- PNLIPRP3 (pancreatic lipase related protein 3)
- PNPLA2 (patatin like domain 2, triacylglycerol lipase)
- PNPLA3 (patatin like domain 3, 1-acylglycerol-3-phosphate O-acyltransferase)
- PNPLA4 (patatin like domain 4, phospholipase and triacylglycerol lipase)
- PRKCA (protein kinase C alpha)
- PRKCB (protein kinase C beta)
- PRKCD (protein kinase C delta)
- PRKCE (protein kinase C epsilon)
- PRKCG (protein kinase C gamma)
- PRKCH (protein kinase C eta)
- PRKCI (protein kinase C iota)
- PRKCQ (protein kinase C theta)
- PRKCZ (protein kinase C zeta)
- PRKD1 (protein kinase D1)
- PRKD2 (protein kinase D2)
- PRKD3 (protein kinase D3)
- RAF1 (Raf-1 proto-oncogene, serine/threonine kinase)
- RAPGEF2 (Rap guanine nucleotide exchange factor 2)
- RASGRP1 (RAS guanyl releasing protein 1)
- RASGRP2 (RAS guanyl releasing protein 2)
- RASGRP4 (RAS guanyl releasing protein 4)
- RASSF1 (Ras association domain family member 1)
- ROCK1 (Rho associated coiled-coil containing protein kinase 1)
- ROCK2 (Rho associated coiled-coil containing protein kinase 2)
- SGMS1 (sphingomyelin synthase 1)
- SGMS2 (sphingomyelin synthase 2)
- SLC27A1 (solute carrier family 27 member 1)
- STAC3 (SH3 and cysteine rich domain 3)
- TNS2 (tensin 2)
- TRPC3 (transient receptor potential cation channel subfamily C member 3)
- TRPC6 (transient receptor potential cation channel subfamily C member 6)
- TRPC7 (transient receptor potential cation channel subfamily C member 7)
- UNC13A (unc-13 homolog A)
- UNC13B (unc-13 homolog B)
- UNC13C (unc-13 homolog C)
- VAV2 (vav guanine nucleotide exchange factor 2)
- VAV3 (vav guanine nucleotide exchange factor 3)
